# TG(20:3n6/18:1(11Z)/22:5(7Z,10Z,13Z,16Z,19Z))

Organism: Homo sapiens
Source: Harmonizome dataset HMDB Metabolites of Enzymes
Set type: metabolite
Association: protein-metabolite associations by manual literature curation
Measurement: association by literature curation

Genes (34):
APOA1, APOA4, APOA5, APOB, APOC3, APOE, CD36, CEL, CES1, CETP, CPT1A, CPT1B, CPT2, DGAT1, DGAT2, LIPA, LIPC, LIPE, LIPF, LIPG, LPL, MGLL, MOGAT1, MOGAT2, MOGAT3,
MTTP, P4HB, PLB1, PNLIP, PNLIPRP1, PNLIPRP2, PNPLA3, PNPLA4, SLC27A1

Link: http://www.hmdb.ca/metabolites/HMDB53770
